HDAC6 (histone deacetylase 6) (part 2 of 2)
Homo sapiens, TFLink, small- and large-scale evidence

Targets, continued:
MANEA, EPC1, TBKBP1, PAG1, TIMM10B, RNF151, KLHL6, GPATCH3, RPL9, SLC29A1, CASTOR3P, WNT1, SGF29, MBTPS2, EFHD1, GLTP, NIN, NUCB1, CD6, AGPAT3, ACTL6A, DAG1, LRRC53, STAT1, ZPBP2,
SLC38A2, ERICH6, ST20, RGS10, ELOVL7, RNASE4, DNAH10, MTHFR, CFLAR, ZNF703, NFIA, DNAJA2, ADAMTS10, CBFB, MTMR9, RPL35A, FBH1, C4orf33, CDKN1C, CCDC92, AP3S1, NCOR2, CSGALNACT1, DIP2A, LIPT1,
RRN3, GLOD4, WDR75, PRR7, CRY2, MAP9, RBM7, FAM171B, ZC3H12A, ENC1, POLG2, NEK4, MBOAT1, TSSK3, KDR, SCRIB, EXOC8, SLC67A2, PSPC1, ETV3, TIGD1, RRP9, PDHX, PROS1, TYSND1,
ZSWIM3, ARL15, PDE4A, MBD6, ATXN2, SYTL2, FNDC3A, MC1R, PDLIM2, ZNF888, MED26, DGKB, MPP2, TMEM183A, PSMF1, ZFP36L2, ZNF708, SCARF2, RPL38, PTPA, KDM8, DLAT, CASC3, SLC38A1, MAP2K1,
MAP3K6, PHAF1, MTERF4, ACVR1, ACVR2B, HAUS8, CHD2, TUBGCP3, PHF8, YPEL4, SEPTIN11, CHST12, USP24, CCDC27, UBE2L3, DNHD1, RCC1, RBM4, PLEKHA4, MAPK3, WBP4, MAD2L1BP, BRCA1, KCNA2, RNF220,
MKLN1, SPATS1, RBM28, EFHD2, POLR1C, VILL, SLC2A4RG, HSD17B6, EIF3H, CYREN, RAD51AP1, DSTN, CASP9, PCSK1N, BOLA1, TXNDC5, TMEM64, COG2, CLOCK, TFDP1, ACTA1, CCT6B, NSMAF, UBA52, TASP1,
KPNA1, MATK, TNN, GABPA, FOXO3, PLAG1, SRD5A1, CYB561D1, SULT2B1, JADE2, DNAJB9, CSTF1, SOX7, NOL8, IGF2BP2, AKAP3, SZRD1, GABPB1, GDAP2, PAK1, IL27RA, GCC2, SYS1, CTTNBP2NL, PNO1,
ALDH2, DPH5, MXRA7, NVL, RNF115, NDUFA10, RPS13, FES, TNFSF10, NUB1, COX20, PIKFYVE, ZNF200, ADPRS, IFT172, RBMX, PRMT1, RARS1, INPP5B, GARS1, TSEN15, B3GNT9, TFB1M, THAP3, GAR1,
SLC3A2, COX15, HECTD1, TBC1D9, ZNF584, PIGQ, COTL1, RCC1L, DUSP2, APEX1, LRIG2, TRAPPC8, BAIAP2, CAGE1, AKT3, KIAA0319, NOL11, MAPK6, COQ5, KLHDC1, PODXL, FURIN, USP39, NT5DC3, ZBTB18,
PRXL2A, L3MBTL1, TTC8, SRSF5, ZNF431, MAPK14, FGF4, TBCK, SLC17A4, TAF4B, PSMA4, H2AC7, PCM1, ANKFY1, CTSH, TSHZ2, PPP1R27, JMY, ZNF598, EPHA2, VAMP1, INO80E, LTO1, STX6, TMEM242,
DECR2, AFG2B, ADIPOR2, TM7SF2, PSMG1, HTR5A, MEX3C, ATG16L2, CDC27, HOMER2, IKBKE, SF3B6, RPL10, LIN7B, CTNND2, BBIP1, SPAST, FAM53A, CPLANE1, TFPT, SEMA6A, ARMC6, GTF2A2, RANBP1, AK4,
HBG2, KATNBL1, RPL36A, GCN1, PWP1, CRYZL1, ZNF821, CSTF2T, AHCTF1, MRPS35, POLR2J3, ERVMER34-1, SEPTIN9, XKRX, YJU2B, CHRAC1, BMS1, CDC6, NANOS3, ASNS, CALR, CAV2, SLC16A1, MKNK1, MMS19,
ABHD10, FZD8, PRRC1, WBP2, EBNA1BP2, ORC2, FRS3, RBM3, DIXDC1, PIDD1, UBC, LEF1, MOV10, P3H4, ELL2, PTPN11, EGR2, DMPK, ABHD13, TUBB2A, SHH, HHAT, ANXA3, KCNMB4, SMIM8,
FAM43A, RPL13A, POLR2K, CTDSPL2, CASD1, HBE1, TRIP4, SNRNP35, EXOC7, GTF3C4, ZNF341, MARCHF2, EEF1AKMT2, C3orf38, MYO1E, ISLR2, HRH1, IGLC2, SNX8, FOXL2, FNTA, CLPTM1, RLIG1, ETHE1, VPS9D1,
ZNF714, ZNF518A, FBF1, GSTZ1, WNT2, AGBL3, BNIP2, KIF9, PTPRA, PEX13, TMEM230, MRPL46, TMX1, MEMO1, WDR45, YWHAZ, HOXB7, LCN2, CHRNA4, ST13, MLF2, ATP5F1B, PRKCSH, POLR2A, HSPA9,
METTL8, KIAA1755, HCLS1, LSG1, HADHB, NKTR, SUOX, CARD19, BAZ1B, C12orf57, EPHA1, LENG8, ARPC5L, ALDH1A2, PHF20L1, RPTOR, ANGPTL4, AP4E1, THAP5, HERC6, GNGT2, MYPOP, GORASP2, HACL1, ATP8B1,
RPL17, G2E3, PIGX, BORA, ARHGEF28, TRIM17, PPP4R2, KLHL17, HSP90AB1, PSMD9, UBR3, ITPR3, SESN1, IVNS1ABP, MAN2A2, C11orf71, DNA2, PTOV1, CALCRL, TRMU, RRAGC, DZANK1, ELP5, UBE2T, PIGB,
ELP6, TBXAS1, IGKV2D-40, EEF1AKMT3, ZNF396, KCTD21, PON2, TIGD5, NSUN5, FKBP2, FLI1, IGLV3-21, AK7, RBM20, SLC8A2, RALGDS, MYL12B, CAMK2D, ZCCHC9, DDB2, RPRD2, STX16-NPEPL1, XPO5, RSAD2, HAUS4,
NDUFS3, RADIL, C11orf98, CNOT1, RPL26, SSB, GEMIN4, WASL, KIFC2, NCAPG2, MRPL9, KEAP1, PEX14, GTF2H5, RAB26, CTNNB1, CIP2A, SLC16A10, SYCE2, MYO6, ZKSCAN5, ATM, ASIC3, SDE2, RPL36A-HNRNPH2,
PTP4A2, TARS3, RAMAC, CLU, BTD, BRPF3, DBP, TOP3B, RPS4X, POLR3GL, RPS14, NIBAN3, MED4, CDK11A, CRIPAK, PSMC4, ZNF207, MATCAP2, PHB1, CDK18, CNOT2, TMED2, OTUD6B, IFI35, CLDND1,
C2CD2L, PNPLA8, SAT1, SARM1, PTPN4, THAP4, DNM2, PPP4R3A, PHF1, IRAG2, PAOX, H1-2, CDK13, RPS11, GALNT1, CDC45, GAD1, EXOSC3, FKBP5, FBN1, DICER1, ABL1, SYNE1, RNGTT, MRPL16,
TMEM41A, DCK, ZBTB10, DMXL2, RIN3, SHROOM3, ZNF706, SERPINI1, GEMIN2, HOXB2, NCBP1, SMYD3, TSSK6, FOXO6, RAB3D, SLC25A11, CFAP99, VDAC2, ZNF589, FNDC11, PLPP2, ARL8B, SPNS2, DNAAF9, ZNF260,
AFG3L2, ZDHHC14, AHCYL1, CDC42, LONP1, AGPAT5, DERL1, INTS13, BANF1, YWHAE, KRTAP19-7, C1GALT1C1, OTX2, RNF34, NAAA, SLC38A10, GCAT, WRAP53, ICAM3, BCAP29, RGS4, LSM3, ANGPTL2, IGFLR1, WDR36,
FBXL13, STUB1, RRP1, RELA, OSGIN2, LRP6, SLC32A1, NCR3LG1, ABCF1, FOXK2, PBLD, ZSWIM8, B4GALT6, PAX6, RBM22, EPAS1, SDCBP, PROSER1, CCDC112, RPS17, ARSD, TSC22D3, PSMC3, TYW1, CHD4,
IDH2, NFYC, SIMC1, PES1, CYP39A1, COX10, RBBP6, MLLT6, TNS3, BPGM, ITPRIPL2, SOWAHC, PFN2, ENSA, LAS1L, TRABD, PALS1, RAPGEF6, NOC2L, IL12RB1, PGBD1, ATP5MC2, DNAJB1, UBR4, HYOU1,
PA2G4, TPRA1, SMIM19, MXI1, USP25, PNOC, CDC26, ATP6AP1L, ZNF446, NPRL3, FAHD1, PDE1A, TSPAN5, LIMD2, PRMT9, WDR26, MOB4, FAM222B, LMTK1, DHX9, UBE4A, SINHCAF, KANSL2, HMG20A, TLN2,
GSAP, IST1, TCEA2, ARPC3, OR51S1, TMC6, PIK3R1, SLC37A3, LTBP3, ATL1, TPH2, APBB3, B4GALT1, MLH3, B2M, SLFN11, LMNA, NDUFAB1, ASB3, GRAMD1C, ACYP2, RAD51B, NBN, PRR4, PPP2R5D,
CNTRL, ZBTB38, ABCF2, DDX21, SLC20A2, WDR19, PI4KA, MRPL3, GBF1, CMC2, EPB41L3, MEGF10, C19orf25, AGO1, ANKIB1, LRRC61, RSRC1, CENPO, NUP133, ACSS3, KCNK1, NBPF1, TPCN1, LAP3, RPS12,
FANCA, LASP1, ZNF12, ADSL, GTF2IRD1, NUCLEOLIN, RTL10, TRMT11, CCDC137, MAFF, PAX2, TNFRSF11B, BFSP1, SNRNP70, RGS5, ANKRD16, RBFOX3, MRPS16, GSTM4, CLDN4, METAP1D, BTBD10, ARL6IP1, HCFC1R1, UBE3D,
LDLRAD4, INTS5, NCOA5, UBN2, ZNF773, FAF1, FAM78A, ANTKMT, ZC3H12D, WDR74, KHDRBS2, CR1L, BLCAP, ETV2, TBCA, HELB, TSLIG3B, LDB1, HNRNPL, LDAH, CHMP7, OXNAD1, C9, FNBP4, ZNF487,
NIPBL, SSBP3, TMEM8B, ACTR3, TMEM256-PLSCR3, TXN, NOS3, GTPBP10, ACTR3C, LFNG, IQCF3, UTP4, TTC4, ZNF775, MFSD11, EZH2, MAP4K3, NSMCE2, ATXN1L, PPFIBP2, SUPV3L1, ZNF213, GLIS3, VIM, MECR,
ADA2, ZNF225, GRK5, SRRM5, ZNF146, XPO1, TTC13, ZNF266, PGD, MRI1, HERC4, BRAP, TMED10, IER5L, TP53I11, SOD2, WDR24, CYP26A1, DGKZ, CDKL3, SP1, MIEN1, NCAPG, GRK6, CCDC47,
TDRKH, E2F8, ACSL3, VAMP7, SMIM15, PRPF4, BRICD5, YBEY, ALDOC, BIVM, ZNF687, RCC2, POLR3D, POLD4, GRB7, DNAJC8, PDE8A, LRRC28, KATNIP, THG1L, CMPK2, PKDCC, CYRIB, GALNT16, CSNK1A1,
HMMR, TNRC18, ASAH1, TAF11, HYPK, SLC25A25, GPI, MAP4K5, AHSA2P, BORCS7, PRDM10, EIF4A1, MTERF3, INTS12, TMEM126A, SLC27A3, RC3H2, SLC39A7, AP5S1, MDS2, COLGALT1, MTRFR, NUP58, H2BC3, FMNL2,
DDX5, HIPK1, SPX, TRPM2, NACA2, RPLP0, ZC3H14, ABT1, ADHFE1, ZNF776, ZNF860, RGS11, CAPRIN1, SERGEF, SMG6, EXOSC6, TCF7L1, ZFP91, NAPRT, GBA1, IKZF1, GPSM3, NUP98, ALDH16A1, PAICS,
LEMD1, IL17RD, CD99, SNAPC5, PDE12, GRIN2A, PPP2CA, CARD11, DHCR7, C18orf21, SGK1, SRPK2, NEMF, MFAP3, SBDS, PI4KB, SPOPL, SPTY2D1, CYB5B, STEEP1, GTPBP8, NDUFA9, PPP1R12A, ARL6IP6, DAPK3,
DUSP22, TMEM128, CTH, ASB6, CTNNA1, KLHL21, RAD1, GLE1, SF3A1, PEDS1-UBE2V1, CORIN, SRP19, RNPEP, MEST, MPHOSPH10, CHAMP1, PPP1R14C, BRD1, PIP4P2, HSDL1, FOXJ2, BAZ1A, FOXL1, CMBL, ERMARD,
PPIL2, MANEAL, DYNC2I2, ZNF322, ANGEL2, AGO3, ALKBH5, MRPL33, TMED5, MKRN2OS, H2BC5, ADORA1, SPOUT1, MAN1A2, RPRD1A, NEMP2, GMNN, LDHB, MRPL53, CFAP57, TMEM130, APLP2, EPM2A, TMEM135, FAM120AOS,
HNRNPUL2, PINX1, VRTN, NUF2, CCNI2, MFSD12, MME, ASF1B, PIGV, SLC71A1, BEST4, PTGER2, SEC24C, DPYS, C14orf39, RGS3, FAM131B, SIN3B, EIF2D, DTL, JAGN1, LSR, USP38, THAP9, SDF4,
SPRYD4, ZCCHC17, HLA-A, NAA60, SRRM2, RNASE11, USP48, ZNF394, JMJD6, ZC3H15, IDUA, SPHK1, KLRD1, PPP5C, AFDN, ACTR10, TRIM11, GNPNAT1, CERT1, ANG, ALDH1L1, DENND10, MED15, CSRNP1, MIDN,
LIN7C, RPP21, CC2D2B, ADRA2C, KLHL12, ZNF189, CCDC59, PPIE, MLXIP, PILRB, SYDE2, ARID2, SNU13, DESI1, TMEM171, ALDH4A1, STK25, RCE1, DCAF17, RBM45, SDC4, LEFTY1, TAOK3, ATXN2L, HNRNPH1,
HAUS2, TUT7, MYO1B, NOL6, GADD45GIP1, WDR62, CFL1, GTF2A1, TMEM65, MRPS7, HIRA, C3orf18, DIAPH3, CTDNEP1, TTF2, XRCC6, URB1, COPS4, SORT1, ZNRF1, TMEM138, SEMA4D, TRMT44, SENP6, SPRY2,
SGSM3, SHOX, CD58, POLR3F, NCOA7, DUT, HDAC2, SLFN12, C1orf174, ATXN3, SRRM1, EEF2K, PCYT1A, MON2, HSPE1-MOB4, MRPL36, CCDC191, INTS2, CBLL1, LIPT2, HNRNPA2B1, TRDJ1, MRAS, BICD1, TMEM131,
TMEM106B, COMMD1, QRFP, CNTNAP3C, GOLM2, FOXK1, TBC1D24, ATAD3B, WDR3, GALK2, NOP53, SLC39A9, CLEC2L, SCAI, HOXB6, TBX1, SLC2A1, CGGBP1, TUBA8, TIA1, PAK2, CHRM2, PLS1, ASAP2, KIAA1586,
AIMP1, ACTR2, PTMA, TCFL5, MDC1, PDXDC1, VANGL1, TRBV6-5, PNPLA1, KDM1A, RACGAP1, ALG8, SLC1A5, CCL18, HLA-DQA1, RNF111, LY6G5B, TRMT2A, CIMIP6, H2AC25, DENND2A, ZDHHC13, YTHDF3, ZNF33B, SAMD15,
TBC1D13, STIP1, RMND1, GDA, CTPS2, SATB2, MTLN, LTK, EIF4E2, AP3S2, SMO, RPS10-NUDT3, GNB1L, BCKDHA, PSMA7, CPEB1, POLR1F, CALU, TXNL4A, ZNF25, KLHL22, TSPAN33, ZNF747, PTPN18, MPHOSPH8,
COX17, CYP4V2, DUS3L, RIDA, SENP1, ATIC, PNPT1, AFAP1L2, GRIN3B, DAB1, TMEM231, RBM19, PMEPA1, MARF1, C6orf52, MTHFD1L, HNRNPF, DHX30, PKP4, ARHGAP40, H1-10, KCTD7, CCDC28A, SAXO1, XRCC4,
ATG13, PPP1R10, CD68, ACAT1, GAREM2, TIMM22, NUMBL, PIM1, METTL15, ADPGK, BBS10, EIF3B, KCNQ5, MTX2, VMP1, ELL3, TNRC6B, RPS2, GPR160, BLK, IER5, SLC35D1, NR2F1, POLR2M, PPP2R2C,
ZC3H11A, LNP1, RAPGEF1, LRP3, ZNF689, NR1H2, ARHGEF4, PCNA, GLO1, PLEKHH1, EYA1, PPP4R1, EOMES, OR6V1, SLC39A10, KCNQ4, STAT6, MGRN1, CARF, PKD2, TMEM223, TP73, PRKAG1, GYG1, TMEM132B,
LRCH4, MKRN2, MYBPC1, GPN1, FBXO15, RHEB, ICE1, DYRK1A, AGPAT1, ZNF212, FBXW11, RABIF, PRSS8, TM6SF1, BMP8A, PPIA, CCNI, LSM14B, ZNF202, ARHGEF6, UPP2, SCIMP, SESN2, PIN4, NDUFAF6,
COMMD2, PRKCH, PTH2R, XPOT, DMXL1, RXRB, RHPN2, ATXN1, PSMA2, CDYL2, CSDE1, ANKRD54, ASCC2, HES2, MORF4L2, TYK2, MED22, ZNF320, POLR1A, NUFIP2, KLHDC8B, SEC24B, RPS19BP1, CD40, FAM228B,
VDR, NDC80, SETD1A, ATF7IP2, CA8, CYP20A1, CORO7, SOCS3, DPH7, LAMTOR5, PLK3, TEN1, GNAZ, GMDS, NDST2, KNTC1, ZNF57, RUFY3, TMEM18, OSBPL8, MAP1LC3B, CATIP, MAP4K1, PDGFA, SUSD5,
NNT, GRAMD2B, CFAP36, SMPDL3B, CLIC4, SAFB2, IPO11, DNMT1, BET1L, TRAPPC10, DPF3, MGAT1, VPS37A, FBXO34, STAT2, CIRBP, TRAJ11, WDR4, CDH20, LACTB2, G3BP1, NT5C3A, PARL, ITPR1, HELQ,
ZNF280C, MYD88, SOX21, NREP, POLD2, ERCC6L2, MED17, FUBP1, CASP3, SUCO, UBXN1, HEY2, LAT2, PSMD1, ANKS1B, PNRC2, YBX3, AMDHD1, TGFB2, MSI2, APOBEC3D, BLOC1S6, OSBPL1A, RAB11A, CAST,
IRGQ, DNAJC7, SCFD1, NDUFB9, FLT4, BRI3, SIKE1, LUZP1, ACCS, YPEL5, MBD4, RPS23, MED18, ARMC10, PCNT, KIFAP3, FIS1, GADD45G, KDM5B, TJP2, RNF181, RAB27A, PYCR3, AKAP1, MED8,
BMP8B, BABAM2, CHFR, RFLNB, UBA2, CLMB, PSAP, MPI, UGDH, SPOCD1, PPFIBP1, MTR, PRKCZ, NAPEPLD, WDR5B, SNAI1, PHF19, CELSR3, PPP2R2A, RUFY2, CDK4, RPL18A, UBE2QL1, C19orf53, DEPDC5,
SLIRP, MEGF9, SLIT2, TMX2, DRAM1, SASS6, IFT25, ZNF644, CCT7, PPWD1, VPS33A, IGFBP2, RIPPLY2, CORO1A, TMEM256, VRK1, UGT8, HARBI1, POU2F1, TSTD2, ETNPPL, LMO7, HHATL, OSR2, ANKRD11,
NUDT1, SPATC1L, CDC123, DUSP6, H2AC12, ASXL1, NAP1L4, UBAC2, KLHL42, SH2B1, IGF2, ZFAND5, MRC2, ACP2, DBF4, HSPA6, SF3B5, ATAD2, ATP2B1, NARS1, ZNF337, EMP3, RAB40C, PRDX1, SPPL2A,
TANC1, JKAMP, CAPZA1, SKIC8, HEMK2, FLYWCH2, WDR47, ISCA1, BMP6, KMT5B, RRAGA, GAPVD1, TRIM71, NOSIP, POMZP3, MRPS5, TMEM272, PTCD1, CNIH3, ZNF444, ZNF525, CAMLG, CD53, SLK, RNF126,
IL15RA, SRD5A3, PPOX, SLC11A2, SGSM1, HEXIM1, TXNIP, NDUFAF2, FAM193B, ADAMTSL4, MORC3, PGBD4, ZFYVE19, ADARB1, TMEM213, MYB, ZNRD2, CYB561A3, PALB2, RPL23A, SLC12A7, NUDT18, SLC20A1, ALX4, RFX1,
FBXL16, ALKBH1, PGM3, DHRS3, EXOC2, PNMA8A, CASP8, RRP7A, CDADC1, SUPT5H, SLC4A11, PPHLN1, GART, OLFML2B, ABHD3, MRE11, RUNX3, BDNF, ITGA6, SLC4A7, IL21R, ANKZF1, AVPR2, BLVRB, ARFGEF2,
SPACA9, IKZF5, PDXP, SQLE, PLOD1, FRA10AC1, TMEM116, ACIN1, TRMT61B, PBDC1, KLRG2, MRPS6, RBM12, NAE1, EP300, STK26, UQCC2, REPIN1, ARVCF, CEACAM21, PSRC1, MCRIP1, DDX56, JSRP1, PJVK,
ALDH1A3, DDC, TOR3A, H2AC6, UBE2H, GET4, RAB11FIP1, ZNF76, SUMF1, ECHDC2, RPS15A, GOLGA3, MYO3B, ASDURF, RTN4, GTF3C3, CCDC78, TMEM214, CYTIP, SLC35A4, RCN1, SUB1, ID2, PANK4, SAMD10,
ZNF267, TBC1D31, CDK7, RASSF5, CHRDL2, MRPS18B, OCIAD1, RPS25, ZAR1L, TXN2, RXYLT1, NEBL, ST6GALNAC6, NOAZFP, HIGD2B, ANAPC11, DENR, GGCT, TYMS, GOT1, IFNAR1, RNF6, ST8SIA5, POGZ, GCC1,
RFXANK, RFX4, ARHGAP45, RPL28, ZC3H10, NR4A2, THUMPD2, ZNF3, BAX, ADD2, ATF6, GDF9, INIP, UBE2G1, PHKG2, ZNF467, DNAJA1, TUBA1C, TIPIN, ESRP1, ADNP, SH3BGRL3, CNKSR3, DTX3L, SGSH,
WNK1, TIAL1, CNOT6, ZBTB20, MUC22, ZFP69B, RGS9, FIBP, XPNPEP3, COA7, RFWD3, SLC25A10, HSPD1, UPF2, DOCK7, DCTN5, GMPPA, H2BC14, TMEM204, TMEM200B, ZNF564, POP1, FBXL12, NUDT15, NUP153,
TMEM74B, DNAJC10, RRM2B, RECQL5, ACOX1, CHD8, TMEM123, SGSM2, OST4, COL15A1, CALB2, SEC13, FADS2, ARV1, ZNF253, NCAPD2, SLC35B1, MXD4, RAPGEF5, SAFB, PPFIA3, EHD2, HIF1A, ZNF875, CYP51A1,
DYNC1LI2, SWT1, ANAPC4, LGMN, PLSCR1, CMIP, DPY19L3, PITHD1, TSFM, SLC66A1, TRAJ32, RAB30, GADD45A, WDR33, PDE7A, TMEM167A, DMRT1, HACD1, RNF170, RPS3A, PRPSAP1, KLHDC4, ATG12, TPD52L2, CYBA,
TNRC6C, ZNF839, TAMM41, TUT4, SELENBP1, SCNN1A, TUBA1B, RAF1, PRPF38B, SDR39U1, ZNF540, DNAJC2, TMEM263, GSTO2, C2orf42, LRR1, ATF5, COXFA4, NOL7, SPG21, PDCD2, SLC30A5, RFC4, CHN1, CSNK2B,
SMIM14, PAK1IP1, RAB2B, LGALS3BP, RNF141, TMEM39A, LUC7L, GOLGA2, UPF3A, DR1, KDM4B, ZNF692, BBS4, ATP6AP1, DNAJC3, SAXO4, KIF20A, SEPTIN10, KLHL11, COQ4, DAZAP2, NUP42, PRPF31, NDFIP2, CORO2B,
PDLIM7, RPL19, USP47, EMILIN2, CHCHD7, EFCAB13, LDLR, YKT6, SERPIND1, NAB2, MLNR, ZNF277, CCDC121, SACK1A, SLC25A4, BRWD1, TAOK1, FOSB, TMEM69, GPRC5A, ZNF14, TXLNG, TAF15, ID1, CCDC157,
ATP1B3, GLYCTK, METTL26, LAMA3, RPL17-C18orf32, KCTD2, KLK2, EIF4G2, ALG1, CANX, EHMT1, BTK, ARHGEF37, ERAP1, LSM14A, UTRN, SETD2, GTPBP3, WASHC4, XKR9, TUBB3, GCNT1, HES5, RPL31, RSL1D1,
ZBTB43, EID2B, SNED1, PALLD, CEP57, MIX23, BTG3, MNAT1, DDIT3, NBPF15, CLASP2, ZNF319, EAPP, SMARCAD1, SRGAP1, KLHL36, ZNF680, MARCHF3, TGM6, KRABD4, SLC35B3, RPS6KA4, RPL13, THOC3, MANF,
PSMC2, SLC25A33, FCAMR, TRAPPC2, ATPAF2, SETD9, H2BC4, ADGRF3, KCNK10, ODAD1, ACYP1, ETV6, TSPYL2, BIRC2, BCAR1, TOMM6, STN1, CCL25, L3MBTL3, PHKG1, EMC7, TENT2, FAM91A1, SLC4A1AP, ANKRD33B,
TRIM65, PLD1, MRPL49, MCCC1, DNAJB4, CAPN7, RTP3, UNKL, CBX3, ANKRD36B, TRPM7, HAPSTR1, ZZEF1, MCM7, TYMP, CDK5RAP2, FLOT1, PMS2, CXorf38, PPP1R2, PMF1, MAN2C1, USB1, FAM151B, CFAP418,
SLC41A1, ALPK2, CIITA, PLEK2, NUP155, SLC5A10, SURF2, RHCE, TRIT1, HOOK2, NDUFA2, OXCT2, PCOLCE2, STX16, TUBB4B, PCDH15, CLCN6, ZNF565, NUSAP1, RPS29, UBE2F-SCLY, ELK4, RIPOR2, RMND5B, PRRC2C,
VEPH1, NNAT, WNT10A, HMGA1, RAB11FIP4, STT3B, NOM1, TP53RK, C21orf58, DNAH14, TRAJ10, UGGT2, WSB1, WIPF2, GNAI2, LHX4, KIAA1143, MISP3, DZIP1, TOR1A, RIMKLA, FBXO31, UNC5C, DDX60L, HS3ST3A1,
FADS3, CHTOP, SH2D6, HSPA12A, SELENOI, TPST1, APP, APC2, PLXNC1, ITFG2, EBF4, DHDH, TMEM179B, OAS3, MIXL1, EXT1, IFT70B, CDK6, AGBL5, MELTF, PABPN1, KDM6B, CDCA4, MYNN, XKR6,
BEND7, RBM42, LINGO1, PPT1, SLCO3A1, PPP1R11, LANCL2, EPHB6, KCNK5, RPLP2, WDR45B, SNX25, UBAP2, TRMO, SLTM, SSR1, THADA, NAT10, NKAIN1, GPCPD1, WDR48, USP21, PIAS2, NOL4L, ADCK1,
STMN1, HNRNPA3, USP28, SLC25A40, TREX1, FTH1, PPP1R8, BTF3, ASMTL, EML2, KNSTRN, ZDHHC5, TNPO3, ZNF74, USP13, ST3GAL1, LYPLA2, EFNB2, PPFIA4, SPOCK2, TRIM28, PPA1, IL6R, TMPO, NCKIPSD,
TLE3, CHIA, RPL10A, SETD6, TMEM51, HSP90AA1, PDE8B, EEF1B2, B3GNT5, HGS, LIMD1, DCP2, INPP5A, DNAJA3, EIF5B, SRCAP, PPFIA1, ZNF121, UBB, ZBED5, MUTYH, ADORA3, ABRA, PPP1R3C, CDC37,
EIF4E1B, SYS1-DBNDD2, GNAI3, COL4A1, PEX6, TMEM258, CPNE7, RAD51, HYCC1, MGLL, TLR1, SCAND3, WNT3A, SEC61B, FBXO30, DZIP3, CPAP, MKKS, TRIM24, TOE1, GALNT11, BPHL, RPL7, DYSF, ADAMTS14,
MCAT, TRDV2, RSPO2, TOR1B, POLK, KPNA6, MGMT, ARID3A, ZNF614, PDIA4, SLC35B2, SYCP2, IGLJ3, OSCAR, SLC46A2, TCP11L2, TTI2, POGK, SHISA5, POLDIP3, POLR2J, ABCA7, TECR, HDAC1, GOLGA5,
EMC3, MACF1, FTL, HEXIM2, IPPK, ANAPC10, PYCARD, SLC71A3P, ARFRP1, DLGAP2, MICAL1, CNPY4, MRTO4, METTL2B, RFTN1, SURF1, HIF1AN, C2CD2, PABPC4, LAMC3, ACP5, CHST13, CCZ1B, DDX31, FASTKD4,
POU6F2, RRAGD, CEP350, IL17RB, TAF10, MYL6B, SENP2, UBE3C, TKT, EIF4A3, SRSF10, ABCA9, ZNF324B, ZSCAN31, ZFAND2B, DUSP11, DHRS13, ZIC2, ZNF664, TRIM39, PAXBP1, ZRANB2, FAM135A, P4HB, SHC2,
KMT2E, KAT7, NEFM, RPS24, POU2AF1, EXOSC2, DIMT1, ZC3HC1, ATF2, ZNF398, NDUFS2, ABCA5, GXYLT1, SAMD5, PARP1, TSTD3P, CALM2, CERS6, RPS27, RHAG, ZNF432, HADHA, MFN1, SPATA20, SCARB2,
ZBTB42, MAU2, IMP3, DNAJC11, SERTAD1, IGFBP3, MMP15, ZNF384, SUPT4H1, GMCL1, ZNF391, FJX1, CAB39L, TAF4, TRIR, PAX5, MINDY2, BFAR, HIBCH, LUC7L2, BSG, AP1G1, ENY2, NET1, AADAT,
MARCHF9, HNRNPA1, POT1, HSPA8, ZSCAN32, NELFCD, COL8A2, NDRG1, MIF4GD, TUSC3, IGLV7-46, GPR161, SLC4A10, WNT9A, BCL10, THUMPD1, SPATA18, RASGRP1, TFAP2A, TXNRD2, RFLNA, C1orf35, ASIC1, ARMC5, SDHD,
STK38, RAD23A, HNRNPDL, MN1, KCNAB2, EIF4EBP3, TANGO2, ARHGAP30, ZNF678, PAXIP1, SRPRB, TNPO1, ZNF736, ARNT, KIF1C, MED11, YIF1B, MPDU1, LTV1, CWC15, ZSWIM7, RBM8A, ZFTRAF1, SLC6A6, NTSR1,
INCA1, NMT1, IQCB1, LRRC46, GSDMD, EGLN3, MST1, HNRNPUL2-BSCL2, TBC1D19, CLIP4, MT1E, CENATAC, TMED4, TNFAIP3, MYL4, PIAS1, GHR, ZNF709, SH2B3, H4C1, MANBA, ZNF226, G3BP2, TNFAIP1, SUSD1,
CENPK, NUP214, PALM2AKAP2, PIK3CG, PFAS, RPL22, GTF2IRD2B, HDHD5, ANKRD53, METTL1, TRADD, TIMP4, GPR157, TPM4, TUBD1, ZBTB37, NMNAT1, TLE2, ANP32E, ARID4A, TM2D1, SYTL1, FEN1, SGTA, MFGE8,
SPATA6L, YLPM1, MRS2, ZNF669, NECAB1, NOP56, P3H1, CS, PURB, TTYH1, MBTD1, EMC1, METTL2A, CCNJ, RTN4R, SLCO4A1, R3HCC1L, HELZ2, PDE10A, AAMDC, WDR43, GID4, IFITM1, ZNF721, FOXJ1,
ACBD3, KCTD5, PRKRA, YAF2, NUP62, SECISBP2L, GPRIN2, ADPRHL1, POC1B-GALNT4, NSL1, OSCP1, VTI1B, ASNSD1, SND1, RICTOR, LDHA, PACS2, SDHAF1, NT5C, PNISR, HBA1, HLA-DMA, EPHB1, SLC39A13, BBS1,
BRIX1, ANO4, MAF1, SPTBN4, CACNA1E, NFATC3, LBHD1, GLYR1, CD55, EXOSC5, EDN3, APTX, KIFC3, SELPLG, DNAAF10, CAMK2N2, TMEM218, TSR1, SBNO2, MNS1, CHAF1B, AMZ2, MTG2, ELL, CFAP97,
CCDC7, C6orf62, DNAJB12, IDH1, SEC23A, NUP107, LIG1, GFOD1, H3C1, BCAS3, DNM1, ZNF117, PTK2, AP3B1, ZNF302, ABTB2, TRIB2, POLR3H, CDC73, BCAR3, POFUT4, METTL9, SWI5, MTRES1, NIPSNAP3B,
ZEB1, EPS15, NELFA, PDXK, DVL1, PHYH, PLEKHO2, UST, PPIC, KLHL20, FPGS, SPTLC1, KLK4, MRPS11, IGLJ5, ZNF697, IFT56, MARS1, RNF215, EEF1D, TTC19, CCDC107, TOX4, GALC, DDX3X,
PLGRKT, PPP2R1B, SNAPC3, SRGN, HK3, SREBF2, B3GNT8, ARHGDIA, MTFR1L, NKIRAS2, MYO9B, WASHC5, HDDC2, APC, ZC2HC1C, P4HA1, WRNIP1, GFI1, APBB2, PVRIG, EIF2AK3, ZNF800, C1D, DYNLT2B, ICAM5,
MEIS1, PYGO2, ELOA, SRSF7, IRF1, NRROS, PUS10, RIMOC1, HMGN2, FZD5, MTFR2, CEP89, SYMPK, DPM1, NSRP1, CDKN3, CNTD1, MPPE1, KLK6, URB2, CD320, TRA2A, PCBD1, ADA, CARD8,
RNF10, CCM2, PSMG2, CAT, SAMM50, VPS37B, HPS3, KIF21A, RPL29, QPCTL, SLC16A9, PSMA8, PSMB10, POLR1H, SNRPA1, DIABLO, NIPAL3, TRAF2, ATP6V0B, CDC25C, SELENOK, CABIN1, CCDC163, ZNF529, GPBP1L1,
C15orf61, MED10, MTDH, LAMB1, TOB2, DRD1, OTUD3, TIMMDC1, HACD4, MGME1, SEPTIN8, CHMP2A, ASCC1, MROH6, KHDRBS3, FBXL8, TBC1D23, TRIAP1, ADAT2, DNAI4, PATZ1, ARHGAP24, TMEM201, SLC7A6, CA7,
HAS3, SLC67A1, TRIM7, BRI3BP, ORC5, IDS, PRPF40A, LAX1, CUL7, ZKSCAN2, YBX1, DCP1B, WDR81, AHNAK, RNPS1, COBLL1, IMPDH1, TOX2, MRPS18C, RSAD1, ZNF853, SPOP, PRPF19, TBK1, TEPSIN,
ZNF426, FBXL3, KCNN4, SHOC2, APPBP2, PALM, PRICKLE4, WDR70, ALYREF, ERBB2, RPS6KB1, CNIH2, NR4A1, FH, PTCH1, POLH, ST7, CTBP1, TRAF7, KIF19, AFF1, RBFOX1, C17orf75, DDX25, ACE,
HACD3, FERMT3, ZNF586, NCBP2, SUPT6H, TSLIG1, FBXO28, SNCB, RAP1B, FAM161B, GGCX, SRSF6, MYOF, DDRGK1, MRPL32, DGKH, PPP1R36, EIF1AX, TPD52L1, KDM5C, PRMT3, HJV, PPP1CC, LHX2, SGO1,
MT3, CNPY2, NUDT19, SLC43A1, SUPT7L, EIF4A2, B4GAT1, ANKRD24, LYRM2, PRKCQ, C4orf36, CPNE2, MTHFSD, CLINT1, LRP2BP, LMAN2, C9orf78, CALHM6, FOXJ3, NEMP1, BORCS8, PDLIM1, COX5A, EIF2B1, ANKAR,
LARP1B, TRIM47, SGO2, TUNAR, CCNT1, SACM1L, CLSPN, TMEM35B, IL9R, CISD2, SARS1, FHDC1, RSBN1, LRPPRC, NSG1, PHF3, EARS2, DLL4, EMSY
